intermediate stratum of r2Ve
Mus musculus (genes given as human orthologs), Harmonizome dataset Allen Brain Atlas Adult Mouse Brain Tissue Gene Expression Profiles

Set type: tissue
Association: gene-tissue associations by differential expression of gene across tissues
Measurement: gene expression by in situ hybridization

High expression (565):
APOL2, SSBP1, HIBCH, ZSCAN22, TIMM8A, ZDHHC3, GMPPB, PRMT9, TIMM10, RRAGB, MARK1, MRPL34, MYO6, FITM2, RADX, PPA1, IL13RA2, ZNF449, RABGEF1, CABLES2, MRPL52, CAD, SLC37A4, CRYGN, SMIM19,
LRRC26, HCCS, CDX4, WTAP, RCBTB1, SMCO2, PTH, WDR59, MUC5B, TCHP, RBAK, ATP6V1G3, ZNF146, MOB2, FCHSD2, POLH, TRADD, NIPBL, SENP5, INSR, MPC2, MRPL16, SYT3, NAP1L4, COQ10A,
ESRRG, SIAE, RNF223, SMAD7, LRPPRC, CDR2L, CCDC126, HADHB, N4BP3, AHCYL1, NARS1, USP20, ACSS2, FGF18, CHCHD7, FGF16, TRNP1, ASB10, GPX4, MRS2, CHPF2, SFTPC, KCTD8, ZNF367, NECAP1,
ING3, ELOVL5, TTC23, TSEN15, ITGAX, SLC60A2, MPC1, ABHD17A, KCNRG, CKLF, BCAT1, SHISAL2B, WNK1, ATP5MG, PCYOX1L, SIGLEC8, KCNJ10, TXNRD1, GANC, C3orf62, SPATA21, CFAP107, ZNF605, CWF19L2, PITRM1,
IKBKG, RRN3, DPYSL3, TMEM102, ZIK1, ITGA9, ABCA5, OSM, ALKBH6, ESRP2, CEP295, MECR, RNF34, RECQL, CD70, CXCR3, TMEM135, TDP2, TTC39B, OGDHL, SMAD6, FBXO40, ITGB1BP2, FMO3, SERF2,
OSTF1, FGD1, NOP14, NDUFB6, ATP23, HMGXB4, DIP2A, SCO1, SLC36A1, PIDD1, CHPF, ITGA2, CDS1, KIFC3, GEMIN8, PPIG, DOK3, DENR, C9orf72, PJVK, DIAPH1, TMEM126B, LOC101928991, PDRG1, NABP1,
SEC14L4, ZNF398, C9orf50, TSPAN12, ZCCHC2, ANO10, EIF2S3, ENPEP, FUT9, ACP1, LYPD4, HAS3, RUVBL2, MUCL3, SAP30L, PROSER1, RASSF4, MAP1A, ASAH2, RPGRIP1L, OSBPL7, SKA2, DGAT1, NIF3L1, NDUFAB1,
CFAP70, ELMOD2, WARS1, MTA3, NT5C3B, WDTC1, TNK2, ASXL1, LARP4, AP5S1, CCSER2, EIF3B, LRRC3C, NDUFS1, HSPBAP1, ZDHHC1, HPD, GPR183, SIAH2, RLIM, KANSL3, GHITM, SACM1L, ITSN1, PLAA,
PFKFB3, HAS1, BCHE, GIP, PPP3CC, RAD23A, PLEKHM2, SESN2, LPCAT2, MRPL47, NR1D2, NCF1, SPP1, TIMM21, UBL3, SAXO6, MRPS18A, WDFY2, MRPL3, RP1, ARL6IP6, LAMTOR3, RPF1, LYPLA1, PCYT2,
PRMT3, ABCA2, ACO2, TTK, DMP1, RWDD1, NOP10, IKBIP, GGA3, MYOM2, POLR1E, GORAB, KLK14, DDX21, GTF2B, POLRMT, MEP1B, TIGAR, RGP1, SEC11C, S100A13, NDUFB3, RSL1D1, CFL2, HADHA,
TMEM26, DDX49, DMC1, DDX56, TEX26, SLC28A1, ORC1, FAM78A, GBF1, CIAPIN1, TENT4A, IL40, ARL14EP, CDV3, POM121L2, MS4A5, CEP43, SPIRE2, DCAF15, NDUFB2, SLC10A6, SELE, HECTD1, TSEN54, STARD9,
UBTD1, SLC25A33, IRS2, UFM1, AK8, CISD1, MUTYH, TMEM86B, MIPOL1, PRKAG1, APOBEC2, ARHGAP9, CLIC3, EMX2, CYP4A11, TDRP, PABPC1L, RIOX1, PDCD2, PIGO, CCR7, FBXW10, PLPP5, KATNIP, CDKN3,
CPM, H1-2, OGDH, ALG1, COMMD9, SMC1A, SAT1, S1PR2, ST13, TM2D1, FNDC5, ACTA1, DGLUCY, IVD, POLR1F, COQ6, CNOT11, HIF1AN, RFT1, NSRP1, CEP152, VGLL1, NINJ1, TMEM185A, HCFC1R1,
CTSW, REL, PAQR4, CSTF1, NGDN, RHBDD3, CPEB3, ZMAT1, KNOP1, SLC16A1, ACSM4, NDUFA5, AKAP14, ECHS1, SLC44A1, KLHL40, KLHL6, PRKAA1, METAP1, KERA, CCDC14, STK24, LONP1, CCDC85B, NDUFA3,
DYNLT3, RMP64, CCDC191, INO80D, PARP2, NAALADL2, PVALB, DEXI, GOLIM4, ZCCHC4, HCN2, PLD1, TREX2, ACYP2, ATP5PO, PDE12, DTNBP1, AGTR2, ANKRD34B, ITPR2, LGALS2, ALG14, SIX6, FERMT3, COQ5,
SDF2, ADAMTS3, SLC7A2, PKLR, SYMPK, C5AR1, SPA17, PRIMPOL, LGMN, PTRHD1, PRDX5, INHBB, HSD17B12, PNPT1, CFAP263, MRPL22, KCNJ11, AHCYL2, MRPL17, THNSL1, CENPL, ZNF212, CCDC42, MFAP3L, POFUT2,
SMC6, SNRPD1, MVB12B, ASXL2, ABHD3, EPC2, UFD1, SLC35G1, PLP1, DLAT, SYNC, SAMD10, MSC, AQP1, NAXE, RAB3A, CIDEC, ANKRD9, VPS33B, DMGDH, SELENOP, GIMAP1-GIMAP5, GNE, S100A1, MYCT1,
USP8, EEF1AKMT2, GEMIN7, CCDC110, TSFM, DAB2, PARG, CLTB, NFASC, DDX59, MIEN1, SELENOI, LPIN3, ORC3, PHKG2, RIBC1, SLC29A2, MON1A, MAP7D2, ACAD11, TSC22D3, C1orf116, ARHGEF6, MVB12A, DIO1,
NOL9, CAT, IFNB1, PSMD5, FAM228A, EPM2A, PSTK, GDAP1L1, DDX51, CCR9, CERK, ZNF597, LGALS1, TRIM72, RMC1, ABCA1, SAR1B, PALS1, KIF2B, NFE2L1, DQX1, INHBA, ST8SIA1, CLMP, CEP290,
STPG3, EIF2AK1, CMC1, LRRC47, BICD2, BTBD2, MRM1, GLRX, LYSMD1, TGM1, PRRT3, RPA2, ATP5MJ, RPP14, WWOX, UPP2, KRT73, ATP1A4, RAB3GAP1, MFRP, MMP2, UBR1, MPHOSPH9, GAS2, AKAP10,
ACKR4, CA2, CCR3, VSIG10, ZBBX, C5orf47, ERBB3, CROT, CYP4F2, RASSF6, LMTK1, C6orf47, LRRC1, NAALADL1, PI4K2B, PIP4K2A, BCAS1, HNRNPH2, MOGS, ASPRV1, TMEM147, CASP14, GRIN2D, ZNF444, PC,
MRPS10, NAT9, SPARCL1, KIAA1614, PDHB, TRIM16, ADIPOR1, ERICH1, TRAPPC4, STAR, TLE5, OCEL1, NUAK2, DMRT3, KCNK6, EXOC3L1, MSH4, NIBAN2, PLCD4, NFAT5, GPR137, INTS1, COPRS, GPR107, CYREN,
BCL2, NSD1, TALDO1, FBXO24, NDRG1, NOM1, ZFP62, SLC30A9, SVIP, GTPBP3, COG6, SLC10A3, TLK2, QRSL1, INKA1

Low expression (408):
TRPV1, RBM4B, RAMP1, LHFPL2, SLC14A2, GNAT2, FZD2, PDE4B, COL25A1, BOLL, CALHM5, ERAS, PCDH18, ZNF667, NCOR1, PPEF2, CSF3R, PCDHGA12, ADAM10, RNF183, NXPH2, CCDC15, UNC93A, MANSC1, CHRM4,
HPX, FBXL6, KLK5, TGFB1I1, ACTN2, CNGA4, PNRC2, TNFSF13, GNG12, DMBT1, NAT8B, SFRP4, TFAP2E, UGGT2, FCER2, CDH11, MCM3, MFSD2A, RAG1, SLC6A6, GAP43, DAPK2, VAMP2, NLRP2, TENM4,
MPZL1, CCL5, PARD6B, GRIK5, BCL11A, KCNA5, CIMAP1A, MYOCD, C3AR1, PCDHA5, CST11, GABRB1, DAGLA, ADCY6, PRR9, NME3, RTN4RL1, BPIFB4, MARVELD1, PCDHA11, CWC15, NOS3, PSAPL1, JPH4, DPY19L2,
DCAF7, SH3RF3, PBK, GFPT2, FLRT3, CYP21A2, RASSF1, PCDHA10, KANK1, BDNF, ARHGEF7, TIPE3, OSBPL3, ITGA11, GASK1B, OCIAD2, PDLIM5, FOXJ2, WDR72, CLYBL, GHRHR, FBXL19, NTF3, SRSF11, UGT3A1,
HTR1A, LSM6, HSPA1L, PDE3B, IL13RA1, SLC35A1, VWDE, PER1, CCDC116, GPRIN1, PRPH2, CD46, ANO2, COMMD3-BMI1, RXRG, RIMS2, POGLUT2, TPH2, MSR1, APOA5, TFAP2D, REG3G, PTPRU, SBF2, RASL11A,
GNB1L, RHBDF1, IL34, KEL, SACK1E, CELF5, PCDHA9, ITGAE, CLNK, MFSD2B, SP4, CRABP2, PKN2, CRYL1, F2RL2, RNF186, PEX12, SAA2-SAA4, VSIG10L, TRPM6, CD3D, IGFBP3, SLC66A1, CD300C, AMN,
MYBPH, PCDHGA11, GSTO2, ULBP1, PRKAR2B, ARID1B, CREBZF, AMZ1, C1QTNF9B, IRF7, UTP15, RFX1, AMELY, PRRC2B, PTPRT, SLTM, CAMK2A, CBY1, TP53RK, PAMR1, CCND1, CRIP1, MYBPC2, PSME1, CXADR,
SERPINB13, DISP3, SYT10, BCL3, NCK2, COMMD10, C1S, C19orf44, ADGRD1, XIRP1, BPIFB3, HOXA4, NR4A1, PRKCA, FOXA1, TNFAIP2, SLC25A38, LTK, VSIR, UNK, UQCRQ, FBXL16, KDM6A, SLC1A5, SPAG5,
GBP5, LYPD6, PRG2, TRHDE, LRRC10, PDGFRA, HOOK1, MMP17, ARSB, AUTS2, DNASE1, NTSR2, CASD1, LINGO2, GRM7, TLR9, IGSF1, CACNA1E, THAP1, CLDN8, TRPC4, SATB1, ARF3, ARHGEF25, MED1,
GABRA4, MUSTN1, CXCR4, STAG3, CLEC1B, PRDM6, SEMA4D, CNTN3, SCN2A, LRATD1, CD163, LAMA4, BNC1, SERPINA11, POF1B, RELL1, VANGL2, PCDHB5, SPINDOC, SIRPA, MPO, UPF3B, GAS2L1, SSH2, DICER1,
FBLIM1, CPNE5, CHD2, TOP2A, SESTD1, PFN4, GTF3C2, CRNKL1, GPR153, AATF, TRPM1, SNAI2, ZDHHC18, FJX1, RTCB, GRIA1, TMEM144, SURF6, HHAT, AGAP2, NFKBIL1, KAT8, BRINP1, SETD2, PDE1A,
NUPR1, CAMK2B, NCOA5, SLCO2A1, STX1A, TMEM79, PCDHGA10, KCNB1, VDR, SLC25A29, KLK12, CAPN10, SCN2B, DPAGT1, KCNU1, HSPA12B, PPP1R3B, C1D, CDK5R1, GGT1, PDGFC, ANKS4B, PCDHA3, GLCE, CALCRL,
C1QC, KRT81, PELI1, RAD51AP1, UCP1, ADAMTS18, LTF, RHAG, ZNF778, CCN3, PHETA2, GPR55, DDX5, BTG3, ALDOB, CWH43, PRR14, FAM120C, CNOT3, SHC1, PDLIM7, SCN3A, CCNB2, TENT2, PREX1,
ADAMTS9, SENP7, TWF2, MAGEE2, SGIP1, SLC9A5, MYOZ1, CHAC1, AHCTF1, AP4M1, CXCL14, ABCC9, DLX6, CYP2C9, NT5E, CHMP4C, ACTL7B, ZMYM3, NT5C2, EGLN3, CDH9, POU5F1, KCNT2, RHCG, MPZL2,
TSSK2, ALG9, P2RX1, EFHB, ERCC8, AKNAD1, ARL4A, IYD, COL22A1, SLC25A35, SUSD5, P3H1, RAMP2, BMP2, ARNT, CEP68, GP1BB, LAX1, EXOSC2, TMEM91, MZF1, MIMS2, TM7SF3, AMER3, DAB1,
SOX4, ASIC2, LYSET, PCDHA1, CHRM1, PLIN2, RASAL1, CUTC, TTC14, NFATC2IP, CRY2, OR8H1, AP3B1, SDR16C5, SLPI, SP3, ZNF786, ARVCF, SRPX, TRAT1, DNTT, CCDC28B, LRTM1, CXCL13, GARNL3,
RTL4, LCN2, CCSER1, METTL21C, PAXX, ADAM20, EPCAM, GALNT5
